Organism: Homo sapiens
Source: Rat Genome Database disease ontology annotations
Evidence codes: EXP inferred from experiment; IAGP association of genotype and phenotype

Genes annotated directly (1):
- SLC67A1 (solute carrier family 67 member 1): EXP from CTD; IAGP from OMIM

Disease: Embryonal Rhabdomyosarcoma 1
Identifier: DOID:9007643
Synonyms: Rhabdomyosarcoma 1; Rhabdomyosarcoma Chromosomal Region; RMS1; RMSCR; RMSE1
Parent terms: is a embryonal rhabdomyosarcoma
